TBC1D17 (Homo sapiens): relations recorded in curated interaction databases

TBC1D17 interacts with APEX1 (BioGRID) [PMID 28986522]; AR (BIND) [PMID 16137620]; ASCC2 (IntAct/BioGRID/HPRD) [PMID 16169070]; ATF2 (BIND) [PMID 15546613]; BLVRA (BIND) [PMID 16137620]; BNIP5 (BioGRID) [PMID 33961781]; C19orf38 (BioGRID) [PMID 33961781]; C1QL1 (HPRD) [PMID 16169070]; CALCOCO1 (IntAct/BioGRID/HPRD) [PMID 16169070]; CAPZB (BioGRID) [PMID 35271311]; CARM1 (BIND) [PMID 16137620]; CCDC121 (IntAct/BioGRID) [PMID 26186194, 28514442, 33961781]; CCT5 (IntAct/BioGRID/HPRD) [PMID 16169070]; CDC6 (BIND) [PMID 16109380]; CDKN2D (IntAct/BioGRID/HPRD) [PMID 16189514]; CLDN11 (BIND) [PMID 15924147]; CORO1B (BioGRID) [PMID 22863883]; CREBBP (BIND) [PMID 15829968]; CTNNB1 (BIND) [PMID 15829968]; CUL2 (IntAct/BioGRID) [PMID 21145461]; CXCR4 (BioGRID) [PMID 33961781]; CYS1 (BioGRID) [PMID 33961781]; DHX29 (IntAct) [PMID 16169070]; DNAJB13 (BioGRID) [PMID 33957083]; E2F4 (BIND) [PMID 11799067, 15525513, 15782160].
TBC1D17 interacts with EP300 (BIND) [PMID 16137620]; FBL (IntAct/BioGRID/HPRD) [PMID 16169070]; FIS1 (BioGRID) [PMID 32877691, 33961781]; GABARAPL1 (BioGRID) [PMID 22354992]; GPS1 (IntAct/HPRD) [PMID 16169070]; GTF3C1 (IntAct/BioGRID/HPRD) [PMID 16169070]; HMGA1 (BIND) [PMID 15924147]; HNF4A (BIND) [PMID 14988562]; JUN (BIND) [PMID 15546613]; KAT5 (BIND) [PMID 15829968]; KLRG2 (BioGRID) [PMID 33961781]; LGR4 (BioGRID) [PMID 24639526]; MAP1LC3A (BioGRID) [PMID 22354992]; MAP1LC3B (BioGRID) [PMID 22354992]; MAPT (IntAct) [PMID 35063084]; MBD3 (BIND) [PMID 14633992]; MCM5 (BIND) [PMID 16109380]; MECP2 (BIND) [PMID 14633992]; MED1 (BIND) [PMID 16137620]; MTCH2 (BioGRID) [PMID 32877691]; NCOA1 (BIND) [PMID 16137620]; NCOA2 (BIND) [PMID 16137620]; NCOA3 (BIND) [PMID 16137620]; NIPSNAP1 (IntAct) [PMID 16169070]; OPTN (IntAct/BioGRID/HPRD) [PMID 16189514, 22854040, 31723608].
TBC1D17 interacts with ORC1 (BIND) [PMID 16109380]; ORC2 (BIND) [PMID 15910003, 16109380]; ORC4 (BIND) [PMID 16109380]; OSBP (BioGRID) [PMID 22863883]; PARVA (BioGRID) [PMID 22863883]; POLR2A (BIND) [PMID 15899964]; RAB1A (IntAct/BioGRID/HPRD) [PMID 16169070]; RAB5A (BioGRID) [PMID 16923123]; RAB5B (BioGRID) [PMID 16923123]; RAB5C (BioGRID) [PMID 16923123]; RAB8A (IntAct/BioGRID) [PMID 22854040]; RBL2 (BIND) [PMID 15525513]; RPS16 (BioGRID) [PMID 33961781]; RUVBL1 (BIND) [PMID 15829968]; SERPINB13 (BIND) [PMID 15829968]; SLC1A5 (IntAct/HPRD) [PMID 16169070]; SLC25A31 (BioGRID) [PMID 33961781]; SLC25A5 (BioGRID) [PMID 33961781]; SP1 (BIND) [PMID 15838506]; STX12 (IntAct/BioGRID) [PMID 26186194, 28514442, 33961781]; TAF1 (BIND) [PMID 15899964, 15988478]; TAX1BP1 (IntAct/BioGRID/HPRD) [PMID 16169070]; TBC1D15 (IntAct/BioGRID) [PMID 28514442, 33961781]; TBP (BIND) [PMID 16137620]; TES (BioGRID) [PMID 28378594].
TBC1D17 interacts with TFG (HPRD) [PMID 16169070]; TFRC (IntAct) [PMID 22854040]; TOP3B (BioGRID) [PMID 35748872]; TP53 (BIND) [PMID 16009130]; TP73 (BIND) [PMID 15893728]; TRIM67 (BioGRID) [PMID 36215168]; UBAC2 (IntAct/BioGRID) [PMID 22119785, 33961781]; UBXN8 (BioGRID) [PMID 26389662]; XPO1 (BioGRID) [PMID 26673895]; XRCC5 (BIND) [PMID 15910003]; ZBBX (IntAct/BioGRID) [PMID 28514442]; ZRANB2 (BioGRID) [PMID 22863883].